keratinocyte development
Bos taurus, Gene Ontology annotations

The process whose specific outcome is the progression of a keratinocyte over time, from its formation to the mature structure.

Identifier: GO:0003334
Parent terms: is a epithelial cell development; part of keratinocyte differentiation
Child terms with annotated genes: corneocyte development (1)
Aspect: biological process
Evidence codes: IEA electronic annotation

Genes annotated directly (1):
- KDF1 (keratinocyte differentiation factor 1): involved in, IEA

Further genes annotated to more specific terms (1):
ABCA12
